# intraciliary retrograde transport

Organism: Mus musculus
Source: Gene Ontology annotations
Aspect: biological process
Evidence codes: IBA biological aspect of ancestor; IC inferred by curator; IEA electronic annotation; IMP mutant phenotype; ISO sequence orthology; ISS sequence or structural similarity; NAS non-traceable author statement

The directed movement of large protein complexes along microtubules from the tip of a cilium (also called flagellum) toward the cell body, mediated by motor proteins.

Genes annotated directly (18):
- Ift122 (intraflagellar transport 122): involved in, IMP PMID:21209331; NAS PMID:27806291; IBA
- Ttc21a (tetratricopeptide repeat domain 21A): involved in, IBA
- Dync2li1 (dynein cytoplasmic 2 light intermediate chain 1): involved in, IEA; IBA
- Dync2i2 (dynein 2 intermediate chain 2): involved in, IMP PMID:28379358; IEA; ISO
- Ift27 (intraflagellar transport 27): involved in, IEA; ISO
- Dync2h1 (dynein cytoplasmic 2 heavy chain 1): acts upstream of or within, IMP (occurs in fibroblast) PMID:18488998 | involved in, IBA
- Bbs1 (Bardet-Biedl syndrome 1): acts upstream of or within, ISO PMID:22922713
- Dynlt2b (dynein light chain Tctex-type 2B): involved in, ISS; IEA; ISO
- Wdr35 (WD repeat domain 35): acts upstream of or within, ISO | involved in, NAS PMID:27806291; IBA
- Arrb1 (arrestin, beta 1): involved in, IEA; ISO
- Dync2i1 (dynein 2 intermediate chain 1): involved in, ISS; IEA; ISO
- Dynll1 (dynein light chain LC8-type 1): acts upstream of or within, IMP PMID:25294941 | involved in, IBA
- Ift43 (intraflagellar transport 43): acts upstream of or within, IC PMID:20889716 | involved in, NAS PMID:27806291; ISS; IBA; IEA; 1 more
- Wdr19 (WD repeat domain 19): acts upstream of or within, ISO PMID:22922713 | involved in, NAS PMID:27806291; IEA; IBA
- Ift140 (intraflagellar transport 140): acts upstream of or within, IC PMID:20889716; IMP (occurs in limb) PMID:24009529 | involved in, NAS PMID:27806291; IBA; IEA; ISO
- Grk2 (G protein-coupled receptor kinase 2): involved in, IEA; ISO
- Cilk1 (ciliogenesis associated kinase 1): involved in, IMP PMID:25243405
- Ttc21b (tetratricopeptide repeat domain 21B): acts upstream of or within, IMP (occurs in kidney collecting duct cell) PMID:18327258; IMP (occurs in future midbrain) PMID:19732765; IMP (occurs in arcuate nucleus) PMID:27482817; ISO | involved in, NAS PMID:27806291; IBA

Complexes and other annotated entities (1):
- Intraflagellar transport complex A: involved in, NAS PMID:27806291

Identifier: GO:0035721
Synonyms: intraflagellar retrograde transport
Parent terms: is a intraciliary transport
